# thyroid function

Organism: Homo sapiens
Source: DisGeNET, all sources
Class: Physiologic Function

Score 0.1 to 0.3 (7):
DAB1, NBL1, PDE8B, MICOS10, MICOS10-NBL1, LINC01229, MAFTRR

UMLS: C2242456
